GO term: ERBB2-ERBB4 signaling pathway
Species: Bos taurus
Database: Gene Ontology annotations
Description: The series of molecular signals initiated by binding of a ligand to a ERBB4 receptor on the surface of a cell, followed by transmission of the signal by a heterodimeric complex of ERBB2 and ERBB4. ERBB2, which does not bind any known ligand, is activated through formation of a heterodimer with another ligand-activated ERBB family member such as ERBB4.
Identifier: GO:0038135
Synonyms: ERBB2-ERBB4 signalling pathway; HER2-HER4 signaling pathway
Parent terms: is a ERBB2 signaling pathway; is a ERBB4 signaling pathway
Aspect: biological process
Evidence codes: IEA electronic annotation

Genes annotated directly (3):
- ERBB2 (erb-b2 receptor tyrosine kinase 2): involved in, IEA
- EREG (epiregulin): involved in, IEA
- HBEGF (heparin binding EGF like growth factor): involved in, IEA
